HCC461
Homo sapiens, Harmonizome dataset Klijn et al., Nat. Biotechnol., 2015 Cell Line Gene Expression Profiles

Set type: cell line
Association: gene-cell line associations by differential expression of gene across cell lines
Measurement: gene expression by RNA-seq

High expression (741):
KCTD5, PANX1, AVEN, PTPN21, TOB2P1, ZNF23, ELF4, RING1, RTL8C, P4HA2, RASD2, TPI1, TRIM39, MAP7D3, CREB3L1, TEX28, RTL8B, RRP36, FERRY3, RAPH1, HPCAL1, SLC22A4, RTL8A, ACTN1, HCG18,
GMPPA, DNAJB2, LOC100506486, MAEA, EIF6, VEGFA, STAM, STYK1, UBE2F, PLOD2, GPR135, HIF1A, CENPI, NMT2, FAM50A, HIF1A-AS2, ST3GAL2, NKX3-1, UBE2A, PCNX4, ZNF432, TTPAL, SLC12A4, TCEAL3, CUL4B,
ATG9A, BMS1, COL7A1, ARPC2, EMD, SEC31A, BMP1, TANC2, L3HYPDH, FOXJ2, SPPL2A, SMARCA1, IKBKG, CRIPAK, ARFGAP1, MEAK7, DDX47, HLA-L, CYLD, SP140L, FAM3A, TMEM14B, LOC100129361, CYTOR, PDIA3P1,
GBP1, IL17RA, TMEM185A, FAM161B, PURB, TP53TG5, SLC37A2, LINC02693, ACSL4, SLC10A3, ZNF239, TPD52L2, NETO2, FMR1, CCNY, FKBP14, SNHG28, SH3BGRL3, PDLIM7, PHF1, CDCP1, SEMA7A, VIPAS39, VAMP7, COL5A1,
ECE1, PGM1, ITGA5, CA9, FOXP4, TCF19, TICAM2, SMOX, ZNF354A, RCN1, ANPEP, TNFRSF10D, CCDC85B, MNMIP1, LCAT, MAP7D1, RIPOR1, TRPC4AP, IFITM10, SLC39A7, PLEKHG3, ZHX3, NHERF2, MARCHF3, MRPL51,
ITCH, WDFY3, LACC1, BTN2A1, ABHD16B, TRAM2, SCG5, KNSTRN, ITFG2, NEDD4L, SEPHS1, MORF4L2, PPP1R18, CETN2, CSNK2B, TNIP1, PCDHB13, TMEM11, SPATA9, ARFRP1, SSPN, FHOD3, ATP6V1D, TAS2R14, KCTD11,
CCNQ, HYI, MCTS1, CD151, ZNF827, HACD1, COL6A1, ZGPAT, BET1L, AK4, GPR68, MARK3, CTSW, FLNA, E2F7, FRMD6, LOC100506499, C6orf62, WDR44, SLAIN2, PLEKHA5, RIPK1, WRNIP1, ERC1, EOLA2,
ING2, ADAM8, MIR4435-2HG, UBE2E3, PBX4, SAP30L-AS1, SEC61A2, MIR3936HG, TUBA4A, MAGOHB, HUS1, SERPINH1, GOLT1B, RCHY1, DCLRE1C, BTN2A3P, DHX16, HDLBP, TRNAU1AP, ROBO3, CEP250, FMR1-AS1, COL1A1, MIR4641, SPOCD1,
ELL2, FRMD6-AS1, CHSY1, IDH3G, CHST14, ATL3, TCEAL1, MRPL14, DDX60L, RAB42, ZNF702P, ANGPTL4, SOCS1, COL5A3, DSE, TRIP11, HDGFL3, GNB5, CUTA, PDGFC, ZNF699, MIR22HG, CAPRIN2, SAMD15, ASB1,
TRIP12, TMEM14C, TSC22D1, CCNK, TMEM234, ACP2, DTWD1, WASHC2C, LOX, MAP4K4, MMGT1, PTPN14, ALG13, C6orf47, FTO-IT1, CARS2, RNF25, TGFB2, SPACA6, OPTN, TAGLN2, FER, CSTF2, MED21, TCEAL8,
CHMP6, CAPN2, JKAMP, TSNAXIP1, DRAP1, CLBA1, NKAP, H2AC15, COL6A2, BRIP1, DSN1, UVSSA, COPB1, GTPBP4, PPP1R14B, NR1D1, STIM1, SPRED1, CFAP96, RAP2C, PMEPA1, IQGAP1, NELFE, MALT1, LOC100129046,
HM13, NT5C1B, CDYL, BCAR3, UGP2, RAB11FIP5, ZNF32, CCHCR1, RIC8A, TRAPPC6B, SLC9A6, ZC3H12A, PRH1-PRR4, NIM1K, ITPR3, CTNNBL1, GLIPR1, METRNL, YKT6, WDR37, OXSR1, NUMB, MPZL1, B3GNT9, CSGALNACT2,
PPP1R11, RECQL, INAFM2, STEEP1, ZFAND2B, TRMT61A, ABL2, EIF2AK4, LRIG1, PPFIA4, EMC1, CNN3, SNORA70, MIR4657, P4HA1, TCEAL4, MTCP1, TMEM45A, KIF3B, SNORD84, F3, P3H1, MUS81, MAPK7, DAXX,
CMC4, PPIC, BTBD6, UTP14A, MOSPD1, TENT5B, ERGIC3, ANTXR2, EMC7, SLC39A13, NBPF14, SEC22B, ABLIM3, SEC61G, GCNT7, PRPF18, RAB22A, RALGAPB, RBMX2, ZNF384, COL16A1, LAMB3, DCAF5, H4C8, CCDC9B,
POLM, GOLGA8A, JAZF1, MEA1, PDIA3, UBA6-DT, B4GALT7, TJAP1, CNN1, HBEGF, USP22, TRMT2B, ZNF449, STK17A, CLMP, EHD4, ITPRIP, BMAL1, MICA, IL11, C1GALT1, RSU1, GOLGA8B, TAS2R19, DBN1,
MIR210HG, ZNF485, SNX24, FOSL2, MICAL2, RPP38, MAP2K3, DBNL, MMP14, ABCC10, CLIC1, TMED7-TICAM2, SUPT3H, NOTCH2, SCAND2P, SH3GLB1, TMOD3, MIR4687, TARS1, LOC100507156, CIDECP1, H2BC15, STK36, EMC3-AS1, RANBP9,
COPS7A, NOL7, POLG, ANKRD13C, NME7, PRSS53, ZNF841, TSPAN5, PIK3CD, CCDC85C, COXFA4L3, ZDHHC7, PORCN, PRICKLE2, PXK, URGCP-MRPS24, SNORA69, SH3GL1, ANKZF1, RPAP1, RBFOX2, ATP10D, LEMD2, POFUT2, MRPS24,
BCAR1, LOC100128908, LOC100507507, LOC100128979, ADAMTS6, NAA10, FAM171A1, EXOC5, DDX42, TPBG, WDR1, GXYLT2, WHAMMP3, RMDN3, AOX1, ILK, SLC2A1-DT, TGFBR1, GNA12, AGFG1, CLCF1, MIR23AHG, LOC100507424, CDC123, TGFBI,
LOC729737, DNAL1, MOB3A, RYR3, SLC2A4RG, ZSWIM1, ZNF611, ARTN, ZFAND3, DLGAP4, ACTR3, ERN1, PIGG, ACOT8, SERPINB8, RUNX2, PPP2R5B, MTHFSD, MSANTD2, SUV39H2, FOXM1, TMEM131, LOXL2, C3, FAM86FP,
IRS1, FAM199X, FCHSD1, PCDHB10, BMP2K, ATP6AP1, YBX3, ZNF812P, GAS2L1, WDR20, H3C4, GFPT2, AKR1B1, SMURF2, STK10, HMGN2P46, ARMC9, CAPZB, EID1, MATCAP2, MIR5047, XIAP, ZC3H14, PGBD3, ARHGAP11A,
ADCY10P1, HYCC1, GAL3ST3, C1orf122, PLAUR, CLOCK, LTK, RHOC, PLXNA3, MIR22, SZT2, APOLD1, ANLN, PAK1IP1, NBPF15, EHD2, GPR137, BTBD1, RELL2, PDLIM2, SLC25A43, PNMA1, BBS9, CAP2, KDELR2,
CHST11, F8, ARMCX3-AS1, RXRB, PODNL1, CCM2, MCFD2, MAPK6, PAK6, AAR2, ADAM19, GMFB, SUMF1, TCEAL9, CHST15, SEC23A, RTF2, DCTD, SNX21, LDHA, COPS4, MSL3B, JARID2, APOBEC3C, ARMCX5,
FAAP20, EFHD2, CPNE1, GPX3, PXN, FBXL8, ZNF75D, CEBPB, SKIC2, ETV6, ZYX, H2AC7, ARSA, NT5DC2, FBXL18, SNORD12B, GTPBP2, SLC16A3, NOL3, CD58, RPP40, PRKAB2, DNAJB5, PXN-AS1, ATP2B1-AS1,
RAB5IF, MIR3605, PSMC5, KANSL1-AS1, YIPF5, TJP1, RAC2, PCAT6, TAPBP, NUDT5, SCFD1, NFYA, EPHB2, ZFYVE19, ARF4, MIR4793, SPEG, LRRN4CL, FGFR1OP2, EVI5L, AP4E1, LOC652276, IFFO2, TAPBPL, TACO1,
SMYD2, SEC24D, TLN1, FUT8, GPANK1, AGAP11, DDX24, TRADD, PAX8, EVA1B, CCNYL1, ZNF175, SEPTIN7, CAPG, UCKL1-AS1, MRPS18C, IER3, NAV1, BCAT1, ERAP2, ADGRE5, SPSB2, ENC1, TNFRSF1A, PAQR7,
FAM13B, GPATCH2L, PRICKLE1, TRAF3, DNAJC5, DOCK5, STRAP, NABP1, TRAM2-AS1, TMEM165, ATN1, SPAG4, NFKBIL1, ZFP91-CNTF, MCAM, ERGIC2, EHD1, RSPRY1, MINDY3, ERVK13-1, KLF7, TCP11L1, RASSF1, SEC24A, ATP2B1,
POTEJ, BLZF1, MIR877, WFDC3, TMX3, MED10, MECP2, MTMR2, RELA, TECPR2, PAM, SIPA1L1, CAMK2N2, ATP6V0D1, ERCC6, MRGBP, WDR46, CHD2, SLC25A18, NGRN, ZNF395, FKBP2, LPCAT2, OSTF1, PCDHB14,
PLXDC1, DYNC1H1, STK38, ZMYND11, RPL10, GABPB1, IRX5, B3GALT6, TGIF2-RAB5IF, HAUS2, ZNF839, LY6G5B, LOC100508782, ZNFX1, FTSJ1, RRAS2, FAH, KLHL25, HIVEP1, TSC22D1-AS1, TAS2R68P, CAB39, MIRLET7BHG, PPP4R1, TRIM39-RPP21,
SP100, CSNK1G3, H2BC12, VPS52, CDCA4, SERINC3, TPX2, FBN1, ZFAND2A, SPARC, ATXN1, SETD3, PLEKHM1P1, EDEM2, PSMC1, RORA, CREB3, HRH1, UTP3, CENPT, ASXL1, TXNDC15, TP53BP1, CMAS, PDE4DIP,
CD99L2, MIR324, RGMB, LOC100506870, RAB8B, ATAT1, ECI2, SOAT1, YARS2, ZNF407, LDHC, HGS, FCF1, PCDHB9, FZD7, SEPTIN11

Low expression (747):
ACADS EIPR1 NONO MIR570HG SOD1 REPIN1 RALGPS1 TSPAN33 PAOX FGFR4 TRAPPC9 LOC143188 CATSPERD H2AC11 PAQR8 GPD1L KCNQ4 ANKRD19P ULBP2 TMEM186 CASTOR3P STAG3 GNPNAT1 EXOC6 SNRNP35
ACACA LIG3 FAM169A STAT5B SPIDR TOB1 ZNF695 GRHL1 SPPL3 MGC16142 GARNL3 SLC25A41 TESMIN UQCC6 CELF3 CLUHP3 MARCKS CGREF1 ZBTB39 MYH3 HS6ST1 NYAP1 ACTRT3 EMID1 API5
PLIN5 SYNGR1 LOC643770 CS RNF157-AS1 NGFR INTS14 ABHD17B ARVCF STARD7 SLC2A6 GAREM2 DLGAP3 SLC6A16 MSX1 CNNM3 RALGDS C1QL4 PEX1 N4BP3 SLC48A1 PCCB TSPAN31 FASN EVL
SLC16A1 TUBD1 SLC29A3 CD81 HOXB7 CEACAM1 KASH5 CRACD IDE SYNGR3 NR2F6 A1BG DNAJC19 MIF4GD MIR1182 CLPX TTC16 RPS11 ADAM11 RSPH1 SLC15A2 SLC25A19 PHOSPHO2-KLHL23 GATM CDH23
CARHSP1 DBR1 PDCL RNA28S5 ULK3 TMLHE RPS19 SHMT1 PEMT FAM135A GRIK5 CAMKK2 LRRC8B SLIT1 EXOC4 MRPL10 CORO6 MLXIPL SLC35G1 PDCD7 ATG4D MMAB DLD MDH2 SNORA71E
KHK MIEN1 PKN1 LMBR1 LAMB2P1 RPS9 HESX1 BTG2 DYNLL2 ANKRD40 TTC41P GSTM3 CYB5R5 RSRC1 BTRC KIAA1614 WDR38 DHRS11 XPC TSFM NELFA SLC45A4 PEPD ZNF664 LOC100129534
CEBPZOS RHOT1 MDM2 FRAT1 STRBP MEGF11 EPS8L1 EGFL7 PSPN CMTM8 KRIT1 KLHL23 PMS2P1 NKAIN1 AVIL IL17RB COX6C PTCD3 DIS3L FBRSL1 APOOL RPL7A IL17RE DCLRE1A STAU2
COIL SNX11 PRDM4 GPC2 CNBP AP3M1 REEP1 TMC6 RPL38 BLOC1S1-RDH5 MUC20 RPLP1 SREBF2 BMP8B BLOC1S2 CBS NSUN4 LOC100129931 PRR5 ZNF92 ACVR1B TMEM106C NDUFB9 RPS16 RSBN1L
RPL8 PHF8 LOC648771 SH3GLB2 MIR600HG LOC100506469 SARS2 LOC100653137 ZNF786 LIPT1 EAF2 EPB41 PPA1 ZNF740 RMRP GRAMD4 RPSAP9 ERP29 NBDY ACTR3B LRSAM1 MAN1C1 SATL1 LOC100287042 PWWP2B
RAB11A TMPO H3-3B RPS4X FDXR MIR600 LPCAT1 SMARCE1 UACA TOB1-AS1 SNN DMAC2 SELENOM LSM8 COX5A CDK4 FAM222B COX7B TXLNG MRPS28 EPOR BLOC1S1 CHEK2 MAPK15 CEBPA
GSR PAPOLG SLC2A12 FRAT2 RNF41 RASL11B RBM38 HDDC2 MPZ TBC1D14 RRP1B EEIG1 BKGD TMEM135 TMEM147 CARD14 UBN2 CDH4 TMEM242 EIF4B ZDHHC11 IMMT CDK12 ATL2 DNAH1
GMDS FAM89A CLYBL PYM1 FKBP5 GDPD1 PRR15L CALM3 THEM6 WNK2 NHLRC2 PMM2 CTNNBIP1 CEP68 TINCR NME1-NME2 KICS2 LRFN1 COASY NT5DC3 HIGD1B NMT1 SCD HDHD3 POR
LRRC37A4P KCNN1 RPLP0 KIRREL2 SLC3A1 ALDOC SH2D3C KDM2B ANKRD16 TTN-AS1 DMC1 C22orf39 AZIN1 IQCB1 MIR943 KAT8 AKAP1 GP1BA ZNF670-ZNF695 HYKK ECI1 PCBD1 OLMALINC RNF157 KIAA0232
MGC27345 SLC30A3 MRPL13 RDH13 TMEM69 RHBDL3 DHFR2 LUC7L2 AGPAT3 TGS1 PODXL2 MRRF SDHAP3 TMEM38A EIF5A2 RPS6KB1 PTP4A3 SYNGR2 ABCB7 SOCS7 RGS11 ABHD3 GJC1 CCER2 A1BG-AS1
DLL3 HINT3 RAB11FIP4 ETFA RPL30 CHCHD6 CPNE3 HACD3 FBL RPL23P8 C8orf33 GRIN2C PMPCB RIMS3 GKAP1 YPEL2 NT5M TMEM143 GPR160 ADCK2 INPP4A ZDHHC11B GATA2 IREB2 NBL1
TSEN54 LOC728715 SART3 SNRPF OMA1 GRB2 THADA C3orf62 DAZAP2 NBPF3 HSD17B7 ATP5F1B TOP1MT ATP5MC1 RBM20 DRC1 AAAS RNFT1 MCM7 ATP11A PLCB4 FBXO21 TECTA ADCY3 NUP210
IGFLR1 ARHGEF10L MIR630 CACNA1G RPL27 PABPC1 BBIP1 MTFMT HAGH KLHL26 RPS24 PIP4P1 ARIH1 CPSF6 LSM14A DYNC2LI1 SCN8A RN7SL1 TFAP4 LGALSL JAGN1 LONRF1 CHUK NAPSA CYC1
SEPTIN5 GNG7 RPL3 EPB41L5 SEM1 DNAJC14 WASHC1 LOC100132272 ZBTB34 MPND PCNP GCFC2 MAPK8IP2 SMIM7 NME2 ACADSB ARMC8 PPM1B C12orf76 LMTK2 FAM53B SP1 ABCG5 AHCYL2 ALDH5A1
FOXO4 MRPL30 RFK SARM1 NSMCE4A ATP6V0A1 MCM9 TNPO3 HSPE1-MOB4 BAZ2A MRPS33 IDH3A SYMPK HSPD1 SMC1A NBEAL2 TAS2R5 ZNF713 HDDC3 TIMM17B VMP1 LAMTOR4 LRRC75A TPD52 GRID2IP
COQ8A COX14 SLC44A4 TMEM68 PABPC4 NDUFB5 FEZ1 DDTL PREPL PGAM5 RAPGEFL1 TIMELESS ATPAF2 BCLAF3 CCDC97 IL17D BCL7A ACOX1 TMEM254 ACRBP LOC100506860 ACBD4 TBC1D31 GAA SREBF1
ADAP2 VGLL4 HHEX PARPBP TOMM70 BCL9 SLC39A11 ZNF830 SMC1B ACTR6 TRMT10C ACER2 RRM2B MRPL42 MTRNR2L1 PIGF RTN4IP1 IMMP2L CBLL1 TRAP1 PCMTD1 TOR3A SLC27A5 SNHG6 BCDIN3D
METTL16 BCDIN3D-AS1 CEBPZ ATP5MC2 CYRIB MIR1291 DDT LOC100291105 FNDC8 POLR3K PDCD4 JADE3 MISO1 PRXL2A ZNF394 PATZ1 TERF1 SQLE EEF2K ZNF552 ABHD10 ZP3 RPL18 IRF5 WDR31
ZFP14 CNNM4 TMEM97 SEPT5-GP1BB DBI DLX1 ZHX1-C8orf76 EAF1 GTF3C2 TTN MED11 ZNF852 RPL19 CLCN5 TMEM38B ZNF385C IDNK KLHL24 ZFHX2 SPG21 CUX1 SNRPA RABGAP1 MRPS7 USP18
ZC3H10 SLC26A11 MYLIP EPCIP-AS1 ATP2A3 UTP23 MED1 ARPP19 GLB1L2 ZNF398 SAMD13 HNRNPK RETREG3 RPL23A JPX NIPSNAP1 RNF44 MYCL CTDSP2 ZNF678 ATP5MF-PTCD1 FBXO24 TADA1 FAAHP1 BLTP3A
MIR4680 PPARGC1B NUP205 ZNF3 C19orf73 SLC25A4 PEBP1 TMEM177 LETMD1 RPL4 SIN3A MCMDC2 CNOT11 MSI2 MCCC1 IL10RB-DT ZNF780A SBK1 HAP1 NLGN3 SLC29A4 TMBIM4 DHX40 KIAA1958 EIF4ENIF1
PPP1CC PTGES3 BLMH CIB2 VPS25 AUH RAB6B FAM120B MIR4639 CCT7 MTHFR RASSF2 NPAS1 RSAD1 LOC100129148 CHD5 GMDS-DT ZNF581 RTL10 KANK3 GEMIN8 PPIEL UBE2C SPRING1 C1orf226
DBNDD1 ARF3 ATP6V1F BCAT2 TRRAP DEPTOR SFXN4 EIF1AX NOP53 DIPK1B KDM3B GCSHP3 TRUB2 TSGA13 ACVR2B MLLT10 H4C3 NLRC4 MTRES1 GGA3 DCST2 ZNF554 RAD21 POU2F1 ATXN7L3B
CCDC28A ZNF174 RPL23 FAM241B SLC46A1 DEDD2 PFKFB1 UNK LOC389765 MTSS1 KCNH3 LOC100130987 THAP7-AS1 ZNF507 SWSAP1 ZRANB3 TP53 CRLF1 DNAJB7 DGAT1 NPR2 SNRPD2 RFLNB SIM2 ARL8A
PMCH RPL35A SCPEP1 PCYOX1L PARG TRPV4 ZNHIT3 ZNF212 LIG1 ISYNA1 PCTP DNAJB13 RCN3 IFT140 CHCHD3 RAVER2 CIAO2A RDM1 FASTKD5 C8orf76 DEPDC4 MIR4685 MKRN1 BCL2L11 EFNA2
METAP1D YEATS4 SNX31 IQCH-AS1 RPS15A ATP6V1E2 NDUFS5 TNKS2-DT NHERF1 PELP1 PUS7 ZFP36L2 ATPAF1 PLPBP B4GALNT4 PIK3AP1 SVIP TJP2 NIT2 RFC5 MARCHF9 EGLN3
